Gene set: MP:0004160 retroesophageal right subclavian artery
Species: Mus musculus
Database: Enrichr library MGI Mammalian Phenotype 2017
Set type: genes associated with a phenotype

Genes (10):
Chrd, Eya1, Fbln1, Gbx2, Hoxa1, Kat6a, Tbx1, Pax3, Sec24b, Vegfa
